Phenotype: Abnormality of immune system physiology
Species: Homo sapiens
Database: Human Phenotype Ontology gene annotations
Description: A functional abnormality of the immune system.
Identifier: HP:0010978
Parent terms: is a Abnormality of the immune system
Child terms with annotated genes: Immunodeficiency (219); Immune dysregulation (12); Autoimmunity (296); Abnormality of humoral immunity (362); Abnormal phagocytosis (4); Abnormal immune serum protein physiology (51); Abnormal inflammatory response (1384); Abnormal lymphocyte surface marker expression (1); Impaired antigen-specific response (68); Unusual infection (1323); Abnormal leukocyte physiology (350); Immunologic hypersensitivity (262); Abnormal MHC surface expression (4)
Further genes annotated only to more specific terms: 1892

Genes with this phenotype in their diseases (40):
- BUB1B (BUB1 mitotic checkpoint serine/threonine kinase B): Mosaic variegated aneuploidy syndrome (ORPHA:1052, occasional)
- GON7 (GON7 subunit of KEOPS complex): Galloway-Mowat syndrome (ORPHA:2065, occasional)
- CHD7 (chromodomain helicase DNA binding protein 7): CHARGE syndrome (ORPHA:138, occasional)
- HSPG2 (heparan sulfate proteoglycan 2): Schwartz-Jampel syndrome (ORPHA:800, occasional)
- MESP2 (mesoderm posterior bHLH transcription factor 2): Autosomal recessive spondylocostal dysostosis (ORPHA:2311, very frequent)
- OSGEP (O-sialoglycoprotein endopeptidase): Galloway-Mowat syndrome (ORPHA:2065, occasional)
- SEMA3E (semaphorin 3E): CHARGE syndrome (ORPHA:138, occasional)
- WDR73 (WD repeat domain 73): Galloway-Mowat syndrome (ORPHA:2065, occasional)
- CD96 (CD96 molecule): C syndrome (ORPHA:1308, frequent)
- NDP (norrin cystine knot growth factor NDP): Norrie disease (ORPHA:649, occasional)
- BUB3 (BUB3 mitotic checkpoint protein): Mosaic variegated aneuploidy syndrome (ORPHA:1052, occasional)
- DLL3 (delta like canonical Notch ligand 3): Autosomal recessive spondylocostal dysostosis (ORPHA:2311, very frequent)
- LAGE3 (L antigen family member 3): Galloway-Mowat syndrome (ORPHA:2065, occasional)
- TBX1 (T-box transcription factor 1): 22q11.2 duplication syndrome (ORPHA:1727, occasional)
- ERCC2 (ERCC excision repair 2, TFIIH core complex helicase subunit): COFS syndrome (ORPHA:1466, frequent)
- TP53RK (TP53 regulating kinase): Galloway-Mowat syndrome (ORPHA:2065, occasional)
- RIPPLY2 (ripply transcriptional repressor 2): Autosomal recessive spondylocostal dysostosis (ORPHA:2311, very frequent)
- WDR4 (WDR4 tRNA N7-guanosine methyltransferase non-catalytic subunit): Galloway-Mowat syndrome (ORPHA:2065, occasional)
- TPRKB (TP53RK binding protein): Galloway-Mowat syndrome (ORPHA:2065, occasional)
- TRIP13 (thyroid hormone receptor interactor 13): Mosaic variegated aneuploidy syndrome (ORPHA:1052, occasional)
- PCCA (propionyl-CoA carboxylase subunit alpha): Propionic acidemia (ORPHA:35, frequent)
- ANAPC1 (anaphase promoting complex subunit 1): Rothmund-Thomson syndrome type 1 (ORPHA:221008, occasional)
- NUP133 (nucleoporin 133): Galloway-Mowat syndrome (ORPHA:2065, occasional)
- YRDC (yrdC N6-threonylcarbamoyltransferase domain containing): Galloway-Mowat syndrome (ORPHA:2065, occasional)
- ERCC6 (ERCC excision repair 6, chromatin remodeling factor): COFS syndrome (ORPHA:1466, frequent)
- ERCC5 (ERCC excision repair 5, endonuclease): COFS syndrome (ORPHA:1466, frequent)
- PDE4D (phosphodiesterase 4D): Acrodysostosis (ORPHA:950, frequent)
- IRF8 (interferon regulatory factor 8): Mendelian susceptibility to mycobacterial diseases due to partial IRF8 deficiency (ORPHA:319600, very frequent)
- NUP107 (nucleoporin 107): Galloway-Mowat syndrome (ORPHA:2065, occasional)
- TPI1 (triosephosphate isomerase 1): Triose phosphate-isomerase deficiency (ORPHA:868, very frequent)
- CEP57 (centrosomal protein 57): Mosaic variegated aneuploidy syndrome (ORPHA:1052, occasional)
- PCCB (propionyl-CoA carboxylase subunit beta): Propionic acidemia (ORPHA:35, frequent)
- TBXAS1 (thromboxane A synthase 1): Ghosal hematodiaphyseal dysplasia (ORPHA:1802, very frequent)
- TBX6 (T-box transcription factor 6): Autosomal recessive spondylocostal dysostosis (ORPHA:2311, very frequent)
- HES7 (hes family bHLH transcription factor 7): Autosomal recessive spondylocostal dysostosis (ORPHA:2311, very frequent)
- BUB1 (BUB1 mitotic checkpoint serine/threonine kinase): Mosaic variegated aneuploidy syndrome (ORPHA:1052, occasional)
- ERCC1 (ERCC excision repair 1, endonuclease non-catalytic subunit): COFS syndrome (ORPHA:1466, frequent)
- RECQL4 (RecQ like helicase 4): Rothmund-Thomson syndrome type 2 (ORPHA:221016, occasional)
- LFNG (LFNG O-fucosylpeptide 3-beta-N-acetylglucosaminyltransferase): Autosomal recessive spondylocostal dysostosis (ORPHA:2311, very frequent)
- PRKAR1A (protein kinase cAMP-dependent type I regulatory subunit alpha): Acrodysostosis (ORPHA:950, frequent)
